Guide to Pharmacology Chemical Ligands of Receptors
Organism: Homo sapiens
Source: Harmonizome
Chemical ligand-receptor interactions curated by experts

BMY-14802: HTR1A
dantrolene: RYR1, RYR3
  The hydrazone resulting from the formal condensation of 5-(4-nitrophenyl)furfural with 1-aminohydantoin. (Chemical Entities of Biological Interest Ontology, CHEBI_4317)
metoclopramide: DRD2, HTR4
  A member of the class of benzamides resulting from the formal condensation of 4-amino-5-chloro-2-methoxybenzoic acid with the primary amino group of N,N-diethylethane-1,2-diamine. (Chemical Entities of Biological Interest Ontology, CHEBI_107736)
MRS1505: ADORA3
[Pen5]-U (4-11) (human): UTS2R
fluocinonide: NR3C1
MZ-4-169: GHRHR
PTHrP-(1-34): PTH1R, PTH2R
CXCL12-(1-9) dimer: CXCR4
thioperamide: HRH3, HRH4
  A primary aliphatic amine that has formula C15H24N4S. (Chemical Entities of Biological Interest Ontology, CHEBI_81391)
tranylcypromine: MAOA, MAOB
  An alkylamine that has formula C9H11N. (Chemical Entities of Biological Interest Ontology, CHEBI_9652)
paclitaxel: NR1I2, TLR4, TUBB
  A tetracyclic diterpenoid isolated originally from the bark of the Pacific yew tree, Taxus brevifolia. It is a mitotic inhibitor used in cancer chemotherapy. Note that the use of the former generic name 'taxol' is now limited, as Taxol is a registered trade mark. (Chemical Entities of Biological Interest Ontology, CHEBI_45863)
HMA: ADRA2A, GNRHR
SKA-31: KCNN4
NPY-(26-36) (pig): NPY2R
aniracetam: GRIA1, GRIA2, GRIA3, GRIA4
tofacitinib: JAK3
dihydrotestosterone: AR
PrRP-(24-31) (human): PRLHR
2-Br-LSD: HTR6, HTR7
TAK-385: GNRHR
MRS2950: P2RY1
SC-435: SLC10A2
saxagliptin: DPP4
SKF 105854: ADRA1D
raltitrexed: TYMS
fluocinolone acetonide: NR3C1
  A fluorinated steroid that is flunisolide in which the hydrogen at position 9 is replaced by fluorine. A corticosteroid with glucocorticoid activity, it is used (both as the anhydrous form and as the dihydrate) in creams, gels and ointments for the treatment of various skin disorders. (Chemical Entities of Biological Interest Ontology, CHEBI_31623)
(-)-SKF-82526: DRD1, DRD5
argatroban: F2
  An alpha-N-substituted L-arginine that has formula C23H36N6O5S. (Chemical Entities of Biological Interest Ontology, CHEBI_48720)
(12E 20Z 18S)-8-hydroxyvariabilin: GLRA3
